negative regulation of ATP biosynthetic process
Rattus norvegicus, Gene Ontology annotations

Any process that stops, prevents or reduces the frequency, rate or extent of ATP biosynthetic process.

Identifier: GO:2001170
Synonyms: negative regulation of ATP anabolism; negative regulation of ATP biosynthesis; negative regulation of ATP formation; negative regulation of ATP synthesis
Parent terms: is a negative regulation of purine nucleotide biosynthetic process; is a negative regulation of ATP metabolic process; is a regulation of ATP biosynthetic process
Regulates: negatively regulates ATP biosynthetic process
Child terms with annotated genes: negative regulation of mitochondrial ATP synthesis coupled proton transport (1)
Aspect: biological process
Evidence codes: IEA electronic annotation; IMP mutant phenotype; ISO sequence orthology

Genes annotated directly (4):
- Mir675 (microRNA 675): acts upstream of, ISO
- Pid1 (phosphotyrosine interaction domain containing 1): involved in, ISO
- Entpd1 (ectonucleoside triphosphate diphosphohydrolase 1): involved in, IMP PMID:21325440
- Parp1 (poly (ADP-ribose) polymerase 1): involved in, IEA; ISO

Further genes annotated to more specific terms (1):
- Atp5if1 (ATP synthase inhibitory factor subunit 1)
